Relations of Homo sapiens GLB1 in curated interaction databases, through Pathway Commons

GLB1 interacts with A2M (IntAct) [PMID 17174955]; ABCE1 (BioGRID) [PMID 25659154]; ACTB (IntAct) [PMID 17174955]; ALPP (IntAct) [PMID 17174955]; ANLN (BioGRID) [PMID 31586073]; APOD (IntAct) [PMID 17174955]; ARL8B (IntAct) [PMID 17174955]; ASAH1 (IntAct) [PMID 17174955]; ATP5F1A (IntAct) [PMID 17174955]; ATP5F1B (IntAct) [PMID 17174955]; ATP6AP2 (IntAct/BioGRID) [PMID 26496610]; ATP6V0D1 (IntAct) [PMID 17174955]; ATP6V1A (IntAct) [PMID 17174955]; ATP6V1B2 (IntAct) [PMID 17174955]; AZU1 (IntAct) [PMID 17174955]; BIN1 (BioGRID) [PMID 31815296]; C9orf40 (BioGRID) [PMID 33961781]; CAMKK1 (IntAct/BioGRID) [PMID 32707033]; CANX (BioGRID) [PMID 35271311]; CAPN6 (IntAct) [PMID 17174955]; CDK2 (IntAct/BioGRID) [PMID 28514442]; CHMP4B (BioGRID) [PMID 31586073]; CHMP4C (BioGRID) [PMID 31586073]; CKMT1A (IntAct) [PMID 17174955]; CKMT1B (IntAct) [PMID 17174955].
GLB1 interacts with CSNK2B (IntAct/BioGRID) [PMID 21900206]; CTBP1 (IntAct) [PMID 31041561]; CTNNBIP1 (IntAct/BioGRID) [PMID 17353931]; CTSA (IntAct/BioGRID/HPRD) [PMID 8910459, 9501080, 27173435, 35831314]; CTSG (IntAct) [PMID 17174955]; CYP11A1 (IntAct) [PMID 17174955]; CYP19A1 (IntAct) [PMID 17174955]; DDOST (IntAct) [PMID 17174955]; DDX28 (BioGRID) [PMID 33961781]; DLG1 (BioGRID) [PMID 35831314]; DLST (IntAct) [PMID 17174955]; DNAJB1 (IntAct/BioGRID/HPRD) [PMID 8670798, 28514442, 33957083, 33961781]; DNAJB2 (IntAct/BioGRID) [PMID 26186194, 28514442, 33961781]; DNAJB4 (IntAct/BioGRID) [PMID 26186194, 28514442]; ECT2 (BioGRID) [PMID 31586073]; EPRS1 (BioGRID) [PMID 35831314]; ESR1 (IntAct/BioGRID) [PMID 34591612]; FBXO6 (BioGRID) [PMID 22268729, 32409323]; FOS (IntAct/BioGRID) [PMID 21988832]; FOXS1 (BioGRID) [PMID 33961781]; FZR1 (IntAct/BioGRID) [PMID 28514442, 33961781]; G6PD (BioGRID) [PMID 35831314]; GALNS (HPRD) [PMID 8910459]; GAPDH (IntAct) [PMID 17174955]; GBA1 (IntAct) [PMID 17174955].
GLB1 interacts with GOLM1 (IntAct/BioGRID) [PMID 32296183]; GUSB (IntAct) [PMID 17174955]; H2AX (IntAct/BioGRID) [PMID 20000738]; HLA-A (IntAct) [PMID 28514442]; HSCB (IntAct/BioGRID) [PMID 28380382]; HSPA5 (IntAct) [PMID 17174955]; HSPD1 (IntAct) [PMID 17174955]; HTT (IntAct/BioGRID) [PMID 25959826]; IDE (BioGRID) [PMID 35831314]; IRS1 (BioGRID) [PMID 35831314]; KHK (IntAct/BioGRID) [PMID 28514442, 33961781]; KIF14 (BioGRID) [PMID 31586073]; KIF20A (BioGRID) [PMID 31586073]; KLHDC9 (IntAct/BioGRID) [PMID 28514442, 33961781]; LAGE3 (BioGRID) [PMID 33961781]; LGALS3 (BioGRID) [PMID 24755837]; LMBR1L (BioGRID) [PMID 31073040]; LPCAT1 (BioGRID) [PMID 35271311]; MAD2L1BP (BioGRID) [PMID 33961781]; MAOA (IntAct) [PMID 17174955]; MEPCE (BioGRID) [PMID 24778252, 29845934]; MPO (IntAct) [PMID 17174955]; NACA (BioGRID) [PMID 30948508]; NECTIN4 (IntAct/BioGRID) [PMID 28514442]; NEU1 (IntAct/BioGRID/HPRD) [PMID 3102233, 3922758, 8910459, 16314420, 35831314].
GLB1 interacts with NSF (BioGRID) [PMID 35831314]; NUP50 (BioGRID) [PMID 35831314]; NUPR1 (BioGRID) [PMID 32780723]; OBSL1 (BioGRID) [PMID 31343991]; OGT (BioGRID) [PMID 32994395, 35831314]; PAK2 (BioGRID) [PMID 35831314]; PHF8 (BioGRID) [PMID 33961781]; PLAUR (IntAct/BioGRID) [PMID 28514442]; PLK1 (IntAct/BioGRID) [PMID 21900206]; PLS3 (BioGRID) [PMID 35831314]; POC5 (IntAct) [PMID 35709258]; PRC1 (BioGRID) [PMID 31586073]; PRKN (BioGRID) [PMID 35509820]; PRTN3 (IntAct) [PMID 17174955]; PSD4 (BioGRID) [PMID 33961781]; PSEN1 (BioGRID) [PMID 25959826]; PTPN7 (BioGRID) [PMID 27432908]; RDX (BioGRID) [PMID 35831314]; RHOA (IntAct/BioGRID) [PMID 28514442, 33961781, 34591642]; RHOC (IntAct/BioGRID) [PMID 28514442, 33961781]; RIGI (BioGRID) [PMID 32513696]; RORC (IntAct/BioGRID) [PMID 28514442, 33961781]; RPS6KA2 (BioGRID) [PMID 33961781]; SCARB2 (IntAct) [PMID 17174955]; SFXN5 (IntAct/BioGRID) [PMID 28514442, 33961781].
GLB1 interacts with SLC10A6 (IntAct/BioGRID) [PMID 32296183]; SLC25A5 (IntAct) [PMID 17174955]; SLC25A6 (IntAct) [PMID 17174955]; SLC30A2 (IntAct/BioGRID) [PMID 32296183]; SLC7A1 (IntAct/BioGRID) [PMID 32296183]; SPRTN (BioGRID) [PMID 33567341]; STK11IP (BioGRID) [PMID 33961781]; STS (IntAct) [PMID 17174955]; SUGT1 (BioGRID) [PMID 35831314]; TAOK2 (IntAct/BioGRID) [PMID 32707033]; TFCP2 (BioGRID) [PMID 31501420]; TGOLN2 (BioGRID) [PMID 35696571]; TK1 (IntAct/BioGRID) [PMID 21900206]; TMEM106B (BioGRID) [PMID 33545068]; TMEM192 (BioGRID) [PMID 33545068]; TNIP1 (BioGRID) [PMID 36898370]; TP63 (BioGRID) [PMID 33961781]; TPP1 (IntAct) [PMID 17174955]; TRAPPC1 (IntAct/BioGRID) [PMID 28514442, 33961781]; TRAPPC10 (IntAct/BioGRID) [PMID 28514442, 33961781]; TRAPPC14 (IntAct/BioGRID) [PMID 28514442, 33961781]; TRAPPC2 (IntAct/BioGRID) [PMID 28514442, 33961781]; TRAPPC2B (IntAct/BioGRID) [PMID 28514442, 33961781]; TRAPPC2L (IntAct/BioGRID) [PMID 28514442]; TRAPPC3 (IntAct/BioGRID) [PMID 28514442, 33961781].
GLB1 interacts with TRAPPC4 (IntAct/BioGRID) [PMID 28514442, 33961781]; TRAPPC5 (IntAct/BioGRID) [PMID 28514442]; TRAPPC6B (IntAct/BioGRID) [PMID 28514442, 33961781]; TRAPPC9 (IntAct/BioGRID) [PMID 28514442, 33961781]; TRIM28 (BioGRID) [PMID 29955894]; TRIM67 (BioGRID) [PMID 36215168]; VAPA (IntAct/BioGRID) [PMID 26496610]; VCP (BioGRID) [PMID 23443559]; VDAC1 (IntAct) [PMID 17174955]; VIM (IntAct/BioGRID) [PMID 27173435]; WDR5 (BioGRID) [PMID 33022573]; XPNPEP3 (IntAct/BioGRID) [PMID 27173435]; YAP1 (BioGRID) [PMID 31501420]; YPEL5 (IntAct/BioGRID) [PMID 27173435]; ZC3H14 (BioGRID) [PMID 33961781]; ZRANB1 (BioGRID) [PMID 33853758, 35944360].
GLB1 is in a complex with CTSA (CORUM) [PMID 8910459]; GALNS (CORUM) [PMID 8910459]; NEU1 (CORUM) [PMID 8910459].